Gene set: PMC3913083 F1
Species: Homo sapiens
Database: Enrichr library PFOCR Pathways 2023
Study: PMC3913083
Set type: genes read from a pathway figure of a published paper
Resource: https://pfocr.wikipathways.org/

Genes (10):
- ALK (ALK receptor tyrosine kinase)
- ATF2 (activating transcription factor 2)
- GDF11 (growth differentiation factor 11)
- HDAC4 (histone deacetylase 4)
- IGF1 (insulin like growth factor 1)
- IRS1 (insulin receptor substrate 1)
- MTOR (mechanistic target of rapamycin kinase)
- SMAD2 (SMAD family member 2)
- SMAD3 (SMAD family member 3)
- TGFB2 (transforming growth factor beta 2)
